# Beta-defensin

Organism: Homo sapiens
Source: Harmonizome dataset InterPro Predicted Protein Domain Annotations
Set type: protein domain
Association: protein-protein domain associations by sequence similarity to domain signatures
Measurement: association by computational motif search

Genes (25):
DEFB114, DEFB133, DEFB105A, DEFB119, DEFB123, DEFB125, DEFB108B, DEFB116, DEFB128, DEFB110, DEFB104A, DEFB118, DEFB121, DEFB135, DEFB131A, DEFB126, DEFB124, DEFB129, DEFB127, DEFB132, DEFB107A, DEFB134, DEFB106A, DEFB112, DEFB113

Link: https://www.ebi.ac.uk/interpro/entry/IPR025933
